Organism: Caenorhabditis elegans
Source: Gene Ontology annotations
Aspect: biological process
Evidence codes: IBA biological aspect of ancestor; IEA electronic annotation; IGI genetic interaction; IMP mutant phenotype

Genes annotated directly (10):
- cyk-3 (Ubiquitin carboxyl-terminal hydrolase cyk-3): involved in, IMP (happens during WBls:0000003) PMID:12006614
- dhc-1 (Dynein heavy chain, cytoplasmic): involved in, IEA
- lgl-1 (Lethal giant larvae homologue 2 domain-containing protein): involved in, IGI with par-2 PMID:21041363
- mlc-4 (Myosin regulatory light chain): involved in, IMP PMID:10427096
- mom-2 (Protein mom-2): involved in, IMP PMID:12810601
- par-1 (Serine/threonine-protein kinase par-1): involved in, IMP PMID:7758115
- par-3 (PDZ domain-containing protein;Partitioning defective protein 3): involved in, IMP PMID:8521491; IBA
- par-4 (Serine/threonine-protein kinase par-4): involved in, IMP PMID:10704392
- warf-1 (ADP-ribosylation factor 1-like 1): involved in, IEA
- yap-1 (Yes-associated protein homolog 1): involved in, IMP (occurs in ALM) PMID:29853655

Genes annotated directly: involved in, IBA (6):
pkc-3, sad-1, chw-1, R02C2.1, crp-1, cdc-42

Further genes annotated to more specific terms (48):
tba-1, egl-20, bar-1, dyf-19, ooc-3, ced-7, dsh-2, unc-116, R07E4.1, src-1, tba-2, npp-1, skr-2, wrm-1, let-99, hmr-1, ags-3, gsk-3, mom-5, ced-1, aspm-1, par-5, mls-2, gad-1, nud-2,
ced-6, npp-4, ced-10, npp-11, gpa-16, ppfr-1, ced-12, lis-1, F07C6.4, mig-14, mig-5, cam-1, cmd-1, hmp-2, gpb-1, dnc-1, dnc-2, dsh-1, mel-26, npp-3, lin-5, npp-13, ubxn-2

GO term: establishment of cell polarity
The specification and formation of anisotropic intracellular organization or cell growth patterns.
Identifier: GO:0030010
Synonyms: cell polarization
Parent terms: is a establishment or maintenance of cell polarity
Child terms with annotated genes: establishment of neuroblast polarity (1); establishment of spindle orientation (50); establishment of epithelial cell polarity (2)
